# Rab10

Organism: Mus musculus
Source: miEAA, NPInter mature

microRNAs (2):
- mmu-miR-182-5p
- mmu-miR-96-5p
